microRNA set: DCP1A
Species: Homo sapiens
Database: miEAA, NPInter precursor

microRNAs (4):
- hsa-mir-181d
- hsa-mir-30c-1
- hsa-mir-6838
- hsa-mir-181c
